positive regulation of hematopoietic progenitor cell differentiation
Homo sapiens, Gene Ontology annotations

Any process that activates or increases the frequency, rate or extent of hematopoietic progenitor cell differentiation.

Identifier: GO:1901534
Synonyms: activation of haematopoietic progenitor cell differentiation; activation of haemopoietic progenitor cell differentiation; positive regulation of haematopoietic progenitor cell differentiation; positive regulation of haemopoietic progenitor cell differentiation; positive regulation of hemopoietic progenitor cell differentiation; up regulation of haematopoietic progenitor cell differentiation
Parent terms: is a positive regulation of cell differentiation; is a regulation of hematopoietic progenitor cell differentiation
Regulates: positively regulates hematopoietic progenitor cell differentiation
Child terms with annotated genes: positive regulation of hematopoietic stem cell differentiation (1); positive regulation of lymphoid progenitor cell differentiation (3)
Aspect: biological process
Evidence codes: IEA electronic annotation; ISS sequence or structural similarity; TAS traceable author statement

Genes annotated directly (3):
- DHX36 (DEAH-box helicase 36): involved in, ISS; IEA
- FOXC1 (forkhead box C1): involved in, ISS; IEA
- KITLG (KIT ligand): involved in, TAS PMID:2208279

Further genes annotated to more specific terms (3):
NUDT21, ZBTB1, ZNHIT1
